Organism: Homo sapiens
Source: Harmonizome dataset GO Molecular Function Annotations
Set type: molecular function
Association: gene-molecular function associations from curated gene annotations
Measurement: association by literature curation

Genes (22):
CDC37, CDC42, DAB2IP, DIXDC1, DUSP19, MAP2K1, MAP2K4, MAP2K7, MAP3K11, MAP4K2, MAPK1, MAPK8IP1, MAPK8IP3, MAPK9, MARVELD3, PPEF2, SASH1, STK38, TCF3, TGFBR2, TRAF2, TRAF6

Set: mitogen-activated protein kinase kinase kinase binding
Interacting selectively and non-covalently with a mitogen-activated protein kinase kinase kinase, any protein that can phosphorylate a MAP kinase kinase. (Gene Ontology, GO_0031435)
Link: http://amigo.geneontology.org/amigo/term/GO:0031435
